Organism: Homo sapiens
Source: miEAA, miRWalk GO mature

microRNAs (13):
- hsa-miR-338-3p
- hsa-miR-27a-3p
- hsa-miR-320a-3p
- hsa-miR-324-5p
- hsa-miR-625-3p
- hsa-miR-125b-5p
- hsa-miR-214-3p
- hsa-miR-124-3p
- hsa-miR-93-5p
- hsa-miR-127-3p
- hsa-miR-331-3p
- hsa-miR-26b-5p
- hsa-miR-326

microRNA set: GO0031017 exocrine pancreas development
